Organism: Homo sapiens
Source: Human Phenotype Ontology gene annotations
Further genes annotated only to more specific terms: 513

Genes with this phenotype in their diseases (10):
- EBF3 (EBF transcription factor 3): Distal deletion 10q syndrome (ORPHA:96148, very rare)
- DSE (dermatan sulfate epimerase): Musculocontractural Ehlers-Danlos syndrome (ORPHA:2953, occasional)
- TUBA4A (tubulin alpha 4a): spastic ataxia 11, autosomal dominant (OMIM:621226, 9/24)
- CAPN1 (calpain 1): Autosomal recessive spastic paraplegia type 76 (ORPHA:488594, occasional)
- ZFYVE26 (zinc finger FYVE-type containing 26): Kjellin syndrome (ORPHA:100996, frequent)
- CHST14 (carbohydrate sulfotransferase 14): Musculocontractural Ehlers-Danlos syndrome (ORPHA:2953, occasional)
- ALMS1 (ALMS1 centrosome and basal body associated protein): Alström syndrome (ORPHA:64, frequent)
- STAT1 (signal transducer and activator of transcription 1): STAT1-related autoimmune enteropathy and endocrinopathy-susceptibility to chronic infections syndrome (ORPHA:391487, very frequent)
- AVPR2 (arginine vasopressin receptor 2): Arginine vasopressin resistance (ORPHA:223, occasional)
- AQP2 (aquaporin 2): Arginine vasopressin resistance (ORPHA:223, occasional)

Genes in whose patients this phenotype was looked for and not seen (1):
- AMFR (autocrine motility factor receptor): spastic paraplegia 89, autosomal recessive (OMIM:620379, 0/19)

Phenotype: Functional abnormality of the bladder
Dysfunction of the urinary bladder.
Identifier: HP:0000009
Synonyms: Poor bladder function
Parent terms: is a Abnormality of the bladder
Child terms with annotated genes: Neurogenic bladder (69); Urinary urgency (64); Urinary retention (28); Nocturia (17); Urinary hesitancy (3); Urinary incontinence (165); Vesicoureteral reflux (229); Enuresis (38); Urinary bladder sphincter dysfunction (32); Spastic/hyperactive bladder (11); Detrusor sphincter dyssynergia (2); Bladder outlet obstruction (1); Pollakisuria (7); Dysuria (19)
